GO term: ergothioneine biosynthetic process
Species: Candida parapsilosis CDC317
Database: Gene Ontology annotations
Description: The chemical reactions and pathways resulting in the formation of ergothioneine, a naturally occurring metabolite of histidine with antioxidant properties.
Identifier: GO:0052699
Synonyms: (2S)-3-(2-mercapto-1H-imidazol-5-yl)-2-(trimethylazaniumyl)propanoate biosynthetic process; 2-mercaptoergothioneine trimethylbetaine anabolism; 2-mercaptoergothioneine trimethylbetaine biosynthesis; 2-mercaptoergothioneine trimethylbetaine biosynthetic process; 2-mercaptoergothioneine trimethylbetaine formation; 2-mercaptoergothioneine trimethylbetaine synthesis
Parent terms: is a sulfur amino acid biosynthetic process; is a amino-acid betaine biosynthetic process; is a modified histidine biosynthetic process
Aspect: biological process
Evidence codes: IEA electronic annotation

Genes annotated directly (1):
- CPAR2_105990 (uncharacterized protein): acts upstream of or within, IEA
